# female pregnancy (GO:0007565)

Organism: Mus musculus
Source: miEAA, GO Annotations indirect mature

microRNAs (72):
- mmu-let-7b-5p
- mmu-miR-10a-5p
- mmu-miR-10b-5p
- mmu-miR-1187
- mmu-miR-1192
- mmu-miR-1264-3p
- mmu-miR-129-1-3p
- mmu-miR-129-2-3p
- mmu-miR-135a-2-3p
- mmu-miR-136-5p
- mmu-miR-143-3p
- mmu-miR-149-5p
- mmu-miR-185-5p
- mmu-miR-1905
- mmu-miR-1a-3p
- mmu-miR-1b-5p
- mmu-miR-204-5p
- mmu-miR-211-5p
- mmu-miR-24-3p
- mmu-miR-290a-5p
- mmu-miR-292a-5p
- mmu-miR-297a-5p
- mmu-miR-297b-3p
- mmu-miR-3060-3p
- mmu-miR-3064-5p
- mmu-miR-3085-3p
- mmu-miR-3087-3p
- mmu-miR-3097-3p
- mmu-miR-329-3p
- mmu-miR-339-5p
- mmu-miR-343
- mmu-miR-3473a
- mmu-miR-3473d
- mmu-miR-34b-5p
- mmu-miR-362-3p
- mmu-miR-377-3p
- mmu-miR-451a
- mmu-miR-466a-3p
- mmu-miR-466a-5p
- mmu-miR-466b-3p
- mmu-miR-466c-3p
- mmu-miR-466d-3p
- mmu-miR-466d-5p
- mmu-miR-466e-3p
- mmu-miR-466e-5p
- mmu-miR-466f-3p
- mmu-miR-466h-5p
- mmu-miR-466i-5p
- mmu-miR-466j
- mmu-miR-466k
- mmu-miR-466l-5p
- mmu-miR-466m-3p
- mmu-miR-466m-5p
- mmu-miR-466n-3p
- mmu-miR-466n-5p
- mmu-miR-466o-3p
- mmu-miR-466p-3p
- mmu-miR-466p-5p
- mmu-miR-467f
- mmu-miR-467g
- mmu-miR-495-3p
- mmu-miR-541-5p
- mmu-miR-544-5p
- mmu-miR-664-3p
- mmu-miR-667-3p
- mmu-miR-669m-3p
- mmu-miR-669m-5p
- mmu-miR-674-5p
- mmu-miR-706
- mmu-miR-717
- mmu-miR-881-3p
- mmu-miR-882
